Gene list: Malan overgrowth syndrome ORPHA:420179
Species: Homo sapiens
Database: Enrichr library Orphanet Augmented 2021
Set type: genes associated with a disease
Resource: http://www.orphadata.org/

Genes (101):
ABLIM3, AGPAT3, AHNAK2, APOD, AQP1, ARHGAP23, ARHGEF17, ARHGEF37, ATN1, BACE1, BAHCC1, BCL2L2, BGN, BHLHE41, C1R, CAVIN1, CCDC9B, CDC42EP4, COL16A1, CRYAB, CSPG4, CTIF, CUEDC1, CYBRD1, CYTH3,
DDR2, EGFR, EHD2, EPAS1, EPHX1, FAM114A1, FIBIN, FKBP9, FZD1, GAS2L1, GAS6, GNA11, HR, HRCT1, HSPB6, HTRA1, IGIP, IQSEC2, ISLR, ITGBL1, KANK2, KCNIP3, KIF1C, LMOD1, LTBP2,
LTBP3, MAP4, MAPRE3, MICALL2, MTSS2, NACC2, NFE2L1, NFIA, NFIB, NFIC, NFIX, NHERF2, NPAS2, NR2F2, NUPR1, OAF, OSMR, PCDHGA2, PCDHGC3, PINK1, PKD1, PLSCR4, PLXNB3, PMP22, PRRX1,
PTGFR, RUSC2, SETD7, SHISA4, SKI, SLC6A8, SOD3, SRPX2, SSC5D, SYNC, SYNPO, TEX2, TGFB3, THBS2, THRA, TIMP2, TNRC18, TNS1, TNS2, TOM1L2, ZBTB4, ZBTB47, ZBTB7A, ZCCHC24, ZHX3,
ZNF703
